# palmitic acid biosynthetic process

Organism: Schizosaccharomyces pombe
Source: Gene Ontology annotations
Aspect: biological process
Evidence codes: IMP mutant phenotype

The chemical reactions and pathways resulting in the formation of palmitic acid.

Genes annotated directly (1):
- fas2 (fatty acid synthase alpha subunit Fas2): involved in, IMP PMID:11470243

Identifier: GO:1900535
Parent terms: is a long-chain fatty acid biosynthetic process
